intracellular sodium ion homeostasis
Caenorhabditis elegans, Gene Ontology annotations

A homeostatic process involved in the maintenance of a steady state level of sodium ions within a cell.

Identifier: GO:0006883
Synonyms: cellular sodium ion homeostasis
Parent terms: is a intracellular monoatomic cation homeostasis; is a sodium ion homeostasis
Aspect: biological process
Evidence codes: IBA biological aspect of ancestor

Genes annotated directly: involved in, IBA (8):
catp-1, catp-2, catp-3, catp-4, eat-6, nkb-1, nkb-2, nkb-3
